# urolithiasis

Organism: Caenorhabditis elegans
Source: Alliance of Genome Resources disease annotations
Evidence codes: IEA electronic annotation

A urinary system disease that is characterized by the formation of stony concretions in the bladder or urinary tract.

Associated genes (2):
- add-2 (Adducin-related protein 2;Class II aldolase/adducin N-terminal domain-containing protein): marker via orthology, IEA based on Add3 (Rno)
- add-1 (Adducin-related protein 1;Class II aldolase/adducin N-terminal domain-containing protein): marker via orthology, IEA based on Add3 (Rno)

Further genes annotated to more specific terms (32):
- ZK563.2 (Sodium-dependent phosphate transport protein 2B)
- nhx-6 (Sodium/hydrogen exchanger)
- nrfl-1 (Na(+)/H(+) exchange regulatory cofactor-like protein nrfl-1)
- mlt-7 (Peroxidase mlt-7 light chain)
- aprt-1 (Adenine phosphoribosyltransferase)
- ver-3 (Tyrosine-protein kinase receptor ver-3)
- clh-5 (Chloride channel protein)
- tol-1 (TIR domain-containing protein)
- sulp-4 (STAS domain-containing protein)
- ctl-1 (Catalase-2)
- ocrl-1 (Rho-GAP domain-containing protein)
- skpo-2 (peroxidase)
- ctl-2 (Peroxisomal catalase 1)
- sulp-2 (STAS domain-containing protein)
- gsr-1 (Glutathione reductase, mitochondrial)
- cah-6 (Carbonic anhydrase)
- ZK287.4 (BPTI/Kunitz inhibitor domain-containing protein)
- rgs-6 (Regulator of G-protein signaling rgs-6)
- atgp-1 (Aamy domain-containing protein;alpha-glucosidase)
- mlt-11 (Papilin)
- yap-1 (Yes-associated protein homolog 1)
- atgp-2 (Glycosyl hydrolase family 13 catalytic domain-containing protein)
- ver-1 (Protein ver-1)
- nhx-3 (putative Na(+)/H(+) antiporter nhx-3)
- let-805 (Fibronectin type-III domain-containing protein;SHOCT domain-containing protein)
- sulp-3 (Sulfate permease family protein 3)
- nhx-9 (putative Na(+)/H(+) antiporter nhx-9)
- skpo-1 (Peroxidase skpo-1)
- nhx-2 (Na(+)/H(+) exchanger protein 2)
- ctl-3 (Catalase)
- sulp-5 (STAS domain-containing protein)
- ver-4 (Tyrosine-protein kinase receptor ver-4)

Identifier: DOID:0080653
Synonyms: urinary lithiasis
Parent terms: is a urinary system disease
Child terms with annotated genes: adenine phosphoribosyltransferase deficiency (1); nephrolithiasis (29); cystinuria (2)
